# RP11-161I2.1

Organism: Homo sapiens
Source: miEAA, NPInter mature

microRNAs (8):
hsa-miR-103a-2-5p hsa-miR-3167 hsa-miR-3184-3p hsa-miR-335-3p hsa-miR-33a-3p hsa-miR-423-5p hsa-miR-424-5p hsa-miR-876-5p
